Organism: Homo sapiens
Source: DGIdb

Targets (12):
- PSEN2 (presenilin 2): modulator; ChEMBL, TTD
- NCSTN (nicastrin): modulator; ChEMBL
- HPGD (15-hydroxyprostaglandin dehydrogenase): DTC
- TP53 (tumor protein p53): NCI
- PSENEN (presenilin enhancer, gamma-secretase subunit): modulator; ChEMBL
- CYP2C9 (cytochrome P450 family 2 subfamily C member 9): DTC
- BACE1 (beta-secretase 1): TTD
- PSEN1 (presenilin 1): modulator; ChEMBL, TTD
- CYP2C19 (cytochrome P450 family 2 subfamily C member 19): DTC
- APH1A (aph-1A gamma-secretase subunit): modulator; ChEMBL
- APH1B (aph-1B gamma-secretase subunit): modulator; ChEMBL
- GLUL (glutamate-ammonia ligase): TTD

Compound: TARENFLURBIL
